microRNA set: TST
Species: Homo sapiens
Database: miEAA, miRTarBase mature

microRNAs (3):
hsa-let-7b-5p, hsa-let-7d-5p, hsa-miR-548b-3p
